Gene set: reelin
Species: Homo sapiens
Database: Harmonizome dataset GeneRIF Biological Term Annotations
Set type: biological term
Association: gene-biological term associations from literature-supported statements describing functions of genes
Measurement: association by literature curation

Genes (26):
- ABCA1 (ATP binding cassette subfamily A member 1)
- ADAMTS4 (ADAM metallopeptidase with thrombospondin type 1 motif 4)
- ADAMTS5 (ADAM metallopeptidase with thrombospondin type 1 motif 5)
- APBA1 (amyloid beta precursor protein binding family A member 1)
- APOE (apolipoprotein E)
- APP (amyloid beta precursor protein)
- ATXN7 (ataxin 7)
- BAD (BCL2 associated agonist of cell death)
- DAB1 (DAB adaptor protein 1)
- DCX (doublecortin)
- DISC1 (DISC1 scaffold protein)
- DNMT1 (DNA methyltransferase 1)
- FABP7 (fatty acid binding protein 7)
- G0S2 (G0/G1 switch 2)
- GSK3B (glycogen synthase kinase 3 beta)
- HIC1 (HIC ZBTB transcriptional repressor 1)
- LDLR (low density lipoprotein receptor)
- LRP8 (LDL receptor related protein 8)
- NOTCH1 (notch receptor 1)
- PLAT (plasminogen activator, tissue type)
- PSEN1 (presenilin 1)
- RELN (reelin)
- SNAI1 (snail family transcriptional repressor 1)
- SNX17 (sorting nexin 17)
- TGFB1 (transforming growth factor beta 1)
- VLDLR (very low density lipoprotein receptor)
